Organism: Mus musculus
Source: miEAA, miRWalk GO mature

microRNAs (5):
- mmu-miR-34b-5p
- mmu-miR-124-3p
- mmu-miR-15a-5p
- mmu-miR-375-3p
- mmu-miR-223-3p

microRNA set: GO0006805 xenobiotic metabolic process
